RNA-binding protein and cell line: LSM11 HepG2
Species: Homo sapiens
Database: ENCODE eCLIP, as collected in the RBP Gene Set Collection v1.0
Content: genes whose RNA carries reproducible eCLIP peaks of the protein in the named cell line

Bound RNAs (928):
AAAS, ABCA7, ABCB6, ABCC2, ABCC3, ABCC6, ABCD4, ABCG5, ACAA1, ACAD10, ACAD11, ACADVL, ACAP3, ACBD4, ACIN1, ACP1, ACSF2, ACSS1, ACSS2, ACTN4, ACTR1B, ACTR5, ADAMTSL4, ADIPOR2, ADK,
AFF4, AFMID, AGAP3, AGXT, AHCY, AHSA2P, AKAP1, AKAP17A, AKAP8L, AKR1A1, AKT2, AMBP, AMDHD1, AMDHD2, AMN, AMPD2, AMT, ANAPC5, ANAPC7, ANKRD10, ANKRD11, ANKRD18A, ANO9, AP1G2, AP2M1,
APAF1, APOA2, APOL2, APOM, ARAP1, ARFGAP1, ARFRP1, ARGLU1, ARHGAP33, ARHGEF1, ARHGEF10L, ARHGEF16, ARID3A, ARL6IP4, ARPC4-TTLL3, ARRDC1, ASB1, ASB16-AS1, ASGR2, ASL, ASPSCR1, ATAD3A, ATAD3B, ATAT1, ATF6B,
ATG16L2, ATN1, ATP13A1, ATP1B3, ATP2A1, ATP6V1G2-DDX39B, ATXN2L, ATXN7L3, AUP1, B4GALNT4, BABAM1, BAX, BCL2L2-PABPN1, BCL6, BDH1, BGLAP, BIRC6, BTAF1, C10orf95-AS1, C12orf57, C1QBP, C20orf204, C2orf42, CA5A, CABIN1,
CACUL1, CALCRL-AS1, CAPN12, CAPN15, CAPRIN2, CAPZA1, CBR4, CC2D1A, CCDC106, CCDC137, CCDC14, CCDC93, CCND1, CCNL1, CCNL2, CD46, CDC25B, CDC37, CDK16, CDK18, CDK5RAP3, CDK6, CDRT4, CENATAC, CENPT,
CENPU, CENPX, CEP250, CES2, CFB, CFI, CHD4, CHD8, CHDH, CHKA, CHKB, CHKB-CPT1B, CHRD, CHTF18, CIRBP, CKAP5, CLASP1, CLASRP, CLCN7, CLDND2, CLSTN3, CLUH, CLUHP3, CMTR1, COG4,
COG7, COL16A1, COL18A1, COL27A1, COL2A1, COL4A5, COL6A1, COL7A1, COL9A2, COL9A3, COPS7B, COQ8A, COX16, CPSF1, CPSF4, CPSF7, CRELD1, CSAD, CSNK1G2, CTBP1, CTSA, CTTN, CXXC1, CYC1, CYP2W1,
CYP4F12, CYTH2, D2HGDH, DAZAP1, DCAF11, DCAF16, DCTN1, DDX1, DDX11, DDX17, DDX39B, DDX41, DDX42, DDX5, DDX56, DEAF1, DEF8, DENND4B, DGAT1, DGKD, DHRS1, DHRS2, DHX33, DHX38, DLST,
DMTN, DNAJB2, DNAJC11, DNAJC5, DNAJC9, DNMT3A, DOCK1, DOCK6, DOT1L, DPH1, DRD4, DUS1L, DUS2, E2F1, ECHDC2, EDEM3, EDF1, EFNA2, EGFL8, EHBP1L1, EI24, EIF2B4, EIF3G, EIF6, ELMO2,
ELMOD3, ELP1, ELP5, EMD, EME2, EML4, EMSY, ENC1, ENGASE, ENO2, ENOSF1, ENTPD5, ENTPD6, ENTR1, EPB41L2, EPHB4, EPHX2, EPS8L2, ERCC3, ERF, ERP29, ETV4, ETV7, EWSR1, EXOC3L4,
EXOC7, EZH1, EZH2, F11, FAAH, FAM219B, FAM53C, FANCA, FANCL, FAR2P1, FARP1, FASTK, FBRS, FBRSL1, FBXO17, FBXO31, FBXO44, FBXW5, FDXR, FGFR3, FHOD1, FKBP10, FKBP3, FLOT1, FMNL2,
FMO5, FNBP4, FOXN3, FOXRED1, FSBP, FTCD, FUS, FXR2, GAA, GABPB1-AS1, GABRE, GANAB, GATD1, GCN1, GDPD5, GET4, GGA1, GGA2, GGCX, GGT7, GIGYF1, GLYCTK, GMPR, GOLGA2, GOLGA2P5,
GOLGA8A, GOLGA8B, GPAT4, GRIPAP1, GSAP, GSDMB, GSDMD, GSTA4, GSTK1, GTF2I, GTF3C5, GUSB, GUSBP11, H1-2, H2AC13, H2AC17, H2AC5P, H2AC6, H2AC7, H2BC21, H2BC4, H2BC8, H3C12, H4C11, H4C16,
H4C2, H4C8, HAUS5, HCN3, HDAC10, HDAC6, HEATR3, HEPACAM, HERC2P2, HES6, HEXD, HGD, HGFAC, HGS, HMBOX1, HMGN1, HMGN3, HNF4A, HNRNPA1, HNRNPA2B1, HNRNPDL, HNRNPH1, HNRNPR, HOOK2, HPN,
HS1BP3, HSDL1, HSPA1A, HSPG2, IARS1, IDH3B, IFFO1, IGF2BP2, IGF2BP3, IL17RB, IL17RE, ILF3, ING4, INO80E, INPPL1, INTS10, INTS11, INTS4, IP6K2, IQGAP3, IRAK1, IRF3, IST1, ISYNA1, ITIH3,
ITPR1, ITSN1, IZUMO4, JMJD7, JMJD7-PLA2G4B, KANK1, KANSL1, KAT2A, KDM5D, KHDC4, KIF12, KIF18B, KIFC2, KLC4, KLHL17, KMT2B, KNTC1, KPNA2, KPNA6, KRT8, LAMA5, LAMB2, LAMTOR4, LCAT, LCN12,
LDB1, LENG8, LIG1, LIMD2, LINC00243, LINC00355, LINC00528, LINC01089, LINC03098, LLGL2, LMBR1, LMBR1L, LMF1, LPIN3, LRP5, LRRC45, LRRC75B, LSM5, LSS, LTB4R, LTBP3, LUC7L, LUC7L3, LY6G5B, LZTR1,
MAGED2, MAMDC4, MAN2C1, MAP4K4, MAPK12, MAPK8IP3, MARCHF6, MARK4, MAT2A, MATCAP1, MAVS, MBD6, MBNL3, MCF2L, MCM3AP, MCRIP1, MCRIP2, MED15, MED24, METTL17, METTL26, METTL3, MEX3C, MGME1, MHENCR,
MIA2, MICAL1, MIDN, MIGA2, MIR210HG, MIR4435-2HG, MIR670HG, MIR924HG, MKS1, MLXIPL, MMS19, MNAT1, MOGS, MORF4L1, MOV10, MPHOSPH8, MRFAP1L2, MRNIP, MRPL2, MRPS25, MRRF, MRTFB, MSH2, MSL1, MST1,
MST1L, MST1P2, MTA1, MTCH1, MTG1, MTMR10, MTSS2, MUC20-OT1, MUC22, MVD, MXD3, MYH10, MYO18A, MYRF, N4BP2L2, NACC2, NAE1, NARF, NASP, NBEAL2, NBR2, NCAPH2, NCBP2, NCLN, NDRG2,
NDST2, NDUFA11, NDUFS7, NDUFS8, NDUFV3, NEAT1, NECAB3, NEK3, NEK8, NELFCD, NELFE, NEU4, NFAT5, NFATC2IP, NINL, NISCH, NKD1, NKTR, NLGN2, NOL4L, NOP2, NOP56, NOTUM, NPAS2, NPDC1,
NPEPL1, NPHP3-ACAD11, NPIPB14P, NPIPB15, NPIPB3, NPIPB4, NPIPP1, NPLOC4, NPSR1-AS1, NSUN2, NSUN3, NSUN5P2, NT5C, NT5C3B, NT5DC2, NUP107, NUP210, NUP85, OGFOD2, OGT, ORC2, ORMDL1, OSBPL7, OSGEP, OVCA2,
OXR1, P2RY11, PABPC1L, PABPC4, PABPN1, PACSIN2, PACSIN3, PAH, PAN2, PAQR4, PARP16, PAXX, PBX2, PCED1A, PCGF3-AS1, PCYT2, PDLIM1, PDXDC1, PDXDC2P-NPIPB14P, PFKFB4, PFKL, PGGHG, PGS1, PHC3, PHF1,
PHKA2, PHKG2, PHYKPL, PI4KAP1, PI4KB, PICK1, PIF1, PIK3CB, PILRB, PIP4P1, PISD, PKD1, PKD1P6-NPIPP1, PKDCC, PKP3, PLA2G4B, PLCB3, PLCG1, PLD2, PLXNA3, PLXNB1, PLXND1, PMF1-BGLAP, PMPCA, PNCK,
PNISR, PNN, PNPLA6, POLD1, POLR3E, POMGNT1, PON2, PPAN-P2RY11, PPFIBP2, PPIH, PPIL2, PPIL4, PPP1R12A, PPP1R12C, PPP1R37, PPP2R1B, PPP5C, PPP6R1, PPP6R2, PPT2-EGFL8, PRDM15, PRDX2, PRH1, PRICKLE4, PRKCA,
PRKRIP1, PRMT1, PROC, PRODH2, PRPF3, PRPF31, PRPF6, PRR4, PRRC2A, PRRC2B, PSMA1, PSME2, PTCD3, PTOV1, PTPN18, PTPRM, PTPRN2, PYCR2, PYGL, PYGO2, QARS1, QSOX2, QTGAL, QTRT1, RAB12,
RAB24, RABGGTA, RABGGTB, RABL6, RAC3, RAD54B, RALY, RANGAP1, RARRES2, RASSF1, RASSF4, RASSF7, RBCK1, RBFA, RBM14, RBM14-RBM4, RBM25, RBM26, RBM3, RBM39, RBM5, RBM6, RCC2, RCN3, RECQL4,
RECQL5, RERE, RETSAT, RFNG, RHBDD3, RHBG, RHOF, RHOT2, RMI2, RNF123, RNF215, RNU6-9, RNU7-1, ROGDI, RPL23, RPL41, RPS24, RPTOR, RRP1, RSKR, RTEL1, RTEL1-TNFRSF6B, RUSF1, RXRA, RXRB,
SAPCD2, SARS2, SAT1, SAT2, SBF1, SCRIB, SCRN2, SEC31B, SEMA3B, SEMA4C, SEMA4G, SENP3, SENP3-EIF4A1, SEPTIN9, SERPINF1, SF1, SF3B1, SF3B2, SFI1, SFPQ, SFXN4, SFXN5, SGSM2, SGSM3, SGTA,
SH2B1, SH3GLB2, SHANK3, SHC1, SHC2, SHROOM1, SKI, SKIC2, SLC11A2, SLC12A4, SLC12A7, SLC13A5, SLC17A9, SLC19A1, SLC22A31, SLC22A7, SLC25A39, SLC2A4RG, SLC35H1, SLC38A5, SLC39A5, SLC39A7, SLC5A9, SLC67A1, SLC7A5,
SLCO4A1, SLMAP, SMAD3-DT, SMARCA1, SMG1, SMG5, SMIM14, SMO, SMPD4, SMPD4BP, SMYD5, SNHG1, SNHG12, SNHG25, SNORC, SNRNP70, SON, SORBS3, SPAG5, SPATA20, SPG7, SPHK1, SPIRE2, SPPL2B, SRBD1,
SRRM2, SRSF11, SRSF2, SRSF5, ST3GAL1, STAG3L5P-PVRIG2P-PILRB, STARD10, STARD3, STAT6, STIM2, STK25, STK36, STK38, STRADA, STRN4, STX10, STX16-NPEPL1, STXBP2, SUGP2, SULT1A1, SULT1A2, SUN1, SUPT5H, SYNJ2BP, SYNJ2BP-COX16,
SYTL1, TAF15, TAF1C, TAF1D, TAFAZZIN, TAOK2, TARBP1, TARDBP, TAS2R14, TBC1D17, TBC1D5, TBCB, TBCD, TBX2-AS1, TBX3, TCF25, TCIRG1, TEAD3, TELO2, TENT4A, TEPSIN, TFB1M, TFRC, THOC1, THOC5,
TIA1, TIAL1, TJAP1, TMC6, TMEM129, TMEM150A, TMEM214, TMEM222, TMEM259, TMEM276, TMEM276-ZFTRAF1, TMEM41B, TMEM50B, TMEM63A, TMEM94, TMUB2, TNPO2, TNS2, TNS3, TOMM6, TONSL, TOP3B, TPCN1, TPD52L2, TPM1,
TPM2, TRAF4, TRAPPC9, TRIM25, TRIM52-AS1, TRIP10, TRMT2A, TRMU, TRO, TSC2, TSR3, TTC3, TTC31, TTLL3, TUBG2, TUBGCP6, TVP23C-CDRT4, TXLNGY, TYK2, U2SURP, UBA1, UBE2CP5, UBE2D2, UBE2G2, UBP1,
UBR4, UBXN11, UCKL1, UICLM, ULK3, UNC119, UNC13D, UPF3A, URM1, USP10, USP34, USP40, USP48, USP7, UTRN, VAMP2, VARS2, VAV2, VIL1, VPS16, VPS52, VPS9D1, WASH8P, WDFY2, WDR27,
WDR59, WDR6, WDR75, WDR77, WDR90, WNK2, WWC2, XRCC5, ZBTB35, ZBTB40, ZC3H3, ZFAND2B, ZFYVE27, ZKSCAN1, ZMIZ2, ZMYM3, ZNF219, ZNF266, ZNF276, ZNF335, ZNF444, ZNF451, ZNF512, ZNF512B, ZNF580,
ZNF581, ZNF638, ZNF692
